cranial nerve development (GO:0021545)
Mus musculus, miEAA, GO Annotations indirect mature

microRNAs (9):
- mmu-let-7b-5p
- mmu-miR-129-5p
- mmu-miR-181a-5p
- mmu-miR-22-3p
- mmu-miR-297a-5p
- mmu-miR-30e-5p
- mmu-miR-340-5p
- mmu-miR-541-5p
- mmu-miR-547-3p
